Organism: Rattus norvegicus
Source: Rat Genome Database disease ontology annotations
Evidence codes: ISO sequence orthology

Genes annotated directly (11):
- Ccr5 (C-C motif chemokine receptor 5): ISO PMID:16118671
- Cd40 (CD40 molecule): ISO PMID:20102413
- Foxp3 (forkhead box P3): treatment, ISO PMID:30832593
- Icam1 (intercellular adhesion molecule 1): ISO PMID:19728926
- Ido1 (indoleamine 2,3-dioxygenase 1): treatment, ISO PMID:30832593
- Ifng (interferon gamma): ISO from CTD PMID:19203382
- Il13 (interleukin 13): ISO PMID:21573182
- Il17a (interleukin 17A): ISO PMID:19812198; ISO PMID:20228193
- Mir21 (microRNA 21): ISO PMID:27448447
- Tgfb1 (transforming growth factor, beta 1): treatment, ISO PMID:30832593
- Tnf (tumor necrosis factor): ISO from CTD PMID:19203382

Further genes annotated to more specific terms (8):
- Cd274 (CD274 molecule)
- Col1a1 (collagen type I alpha 1 chain)
- Ido2 (indoleamine 2,3-dioxygenase 2)
- Il10 (interleukin 10)
- Nos2 (nitric oxide synthase 2)
- Pdcd1 (programmed cell death 1)
- Pik3cd (phosphatidylinositol-4,5-bisphosphate 3-kinase, catalytic subunit delta)
- RT1-CE13 (RT1 class I, locus CE13)

Disease: chlamydia
A commensal bacterial infectious disease that is caused by Chlamydia trachomatis.
Identifier: DOID:11263
Synonyms: Chlamydia Infection; chlamydia infections; chlamydial disease; chlamydial Infection; chlamydia trachomatis infectious disease
Parent terms: is a commensal bacterial infectious disease; is a Bacterial Sexually Transmitted Diseases; is a Chlamydiaceae Infections
Child terms with annotated genes: Chlamydia pneumonia (6); trachoma (5)
